separase
Homo sapiens, Harmonizome dataset GeneRIF Biological Term Annotations

Set type: biological term
Association: gene-biological term associations from literature-supported statements describing functions of genes
Measurement: association by literature curation

Genes (13):
- PTTG1 (PTTG1 regulator of sister chromatid separation, securin)
- PLK1 (polo like kinase 1)
- STAG2 (STAG2 cohesin complex component)
- SKAP1 (src kinase associated phosphoprotein 1)
- PPP2R2A (protein phosphatase 2 regulatory subunit Balpha)
- CDC6 (cell division cycle 6)
- RAD21 (RAD21 cohesin complex component)
- CDK1 (cyclin dependent kinase 1)
- AURKB (aurora kinase B)
- PCNT (pericentrin)
- SMC3 (structural maintenance of chromosomes 3)
- SPAG5 (sperm associated antigen 5)
- ESPL1 (extra spindle pole bodies like 1, separase)
